Transcription factor: NR1H4 (nuclear receptor subfamily 1 group H member 4)
Species: Homo sapiens
Database: ChEA3 tissue library, pancreas
Content: genes co-expressed with the factor in samples of this tissue

Co-expressed genes (300):
VTCN1 SEL1L3 CFTR CRP GSTA1 ANXA4 AOX1 PDGFD APCS RP11-1036E20.7 NR5A2 SLC3A1 GSTA2 GIPC2 UGT2A3 SPP1 MUC15 AKR1C3 AKR1C2 ATP13A4 ATP1A1 PAFAH2 CFB SERPINA3 ALDOB
GSTA7P SLC4A4 GATM SERPINA6 SERPINA5 ALB AHCYL1 PTPRK CASP7 REG3A NCMAP AKR1C1 CLDN10 CLINT1 PTGR1 CEACAM7 PCCA GOLPH3L SERPINA4 TLR3 CCL28 HGD TC2N VNN2 TNFSF10
G6PC1 TNFSF11 IFNAR1 UGT2B15 DDO GNG12 GALNT3 DCDC2 RALGAPA2 DUSP16 CYP7B1 DEFB1 ATP8B1 SLC34A2 POF1B CD59 MTUS1 NCOA7 REG1B HIF1A C11orf52 PGCKA1 SDC4 AKAP7 OLFM4
PEX11A TSPAN8 ARSH CHP1 BICC1 AKR1B10 BACE2 ALDH1A2 PWWP3B HSD17B4 NRG4 AC005336.4 FLT3 KCNJ16 NIPAL2 GK C3 WLS ALDH3A2 PAQR5 ERLIN2 AC000111.4 SLC16A7 GMCL1 GSR
BAAT REG1A CLDN2 RP11-680E19.2 BDKRB2 RP11-95M15.2 UGDH CLDN12 C4BPA GOLPH3 SDR42E1 TRPA1 SLC44A3 ATP1B1 INSIG2 EPHX1 SUSD6 STEAP4 RERG CXCL6 CCL20 HTR3A RIC8B PTGFR SORT1
LBP ACO1 ITIH4 CYP39A1 TOM1L1 GPRC5B SLC46A3 MMAA TGFBR1 RP11-554D14.4 DUOX2 TMEM87B ADH1C HADHB ATRN CCL2 FNDC4 SLC31A1 NTN4 CA12 SLC11A2 F11 SNX10 RAB5B IFNAR2
FGL1 ACSL4 SERPINA1 MYZAP RP11-35N6.6 CTA-253N17.1 SDHC SLC40A1 YIPF1 TCAIM RP11-266K4.1 HSD3B2 SERPING1 NBR1 PSEN1 DYNC1I2 PABPC1P4 OR8T1P GAREM1 LURAP1L BEND7 PTGFRN CMPK1 HADHA XBP1
TRPV6 PLSCR1 NFIL3 PIGV ACVR1 MMUT HNMT SGPP2 PLSCR4 SDCBP PDCD4 TRIM69 AL022345.7 COBLL1 LGR4 PIK3AP1 FPGT CYB561D1 OR52N2 SLC44A1 NCSTN EXD2 DRAM1 GRAMD1C RP11-397G17.1
OPN3 SEPHS2 ITGB6 ARFIP1 BNIP5 CTSO TCIM ATP7A LRG1 SORBS2 PLS1 RNF128 SAV1 GOLM1 CTDSP2 IL32 CNDP2 TMBIM6 ACE2 FAAH2 EXOC6 RP5-862P8.2 TMTC2 NSF NAMPT
FBXO34 SLC28A3 FGF10 GLIS3 HSD3BP5 EDEM3 SOAT1 ABCD3 TMEM217 CCPG1 RAG1 SPINK1 EIF4EBP2 RP11-544M22.13 TACC1 AQP1 SUCLG2 GCNT3 CYP2J2 CD2AP GCLC TRIM63 NFE2L2 MTARC2 RP11-1021O19.2
OSBP CPNE3 RBM47 MYO5B VCAM1 CPA3 TRBV24-1 TM7SF3 RHOXF1P1 CAB39L GSKIP LAMP2 FAM47E-STBD1 CD44 CSTF2T MYO1B CPD PRRC1 HOMEZ TEX2 BTRC RDH11 CFI PNLIPRP3 LGALS2
TDP2 CYP1A1 KIFAP3 DCSTAMP MTMR12 COPA ZPLD1 FBXO3 ZNF704 SETD7 DUOXA2 AF186192.5 IFT46 PTP4A1 CDC50B PITPNA PCYOX1 AKAP3 PIGN PDGFRL FMOD TMEM168 GBA1 PYROXD1 SMIM14
